Organism: Gallus gallus
Source: Gene Ontology annotations
Aspect: biological process
Evidence codes: IEA electronic annotation

Genes annotated directly (3):
- MFSD12 (major facilitator superfamily domain containing 12): involved in, IEA
- MFSD2A (major facilitator superfamily domain containing 2A): involved in, IEA
- MFSD2B (major facilitator superfamily domain containing 2B): involved in, IEA

Further genes annotated to more specific terms (37):
A0A8V0X5D3, A0A8V0ZCX9, AQP1, AQP10, AQP11, AQP2, AQP3, AQP7, FDFT1, HNF1A, LOC101751878, LOC112530906, LOC769554, PDZK1IP1, SLC23A1, SLC2A1, SLC2A11, SLC2A11L1, SLC2A11L4, SLC2A11L5, SLC2A12, SLC2A14, SLC2A2, SLC2A5, SLC2A8,
SLC2A9, SLC2A9L, SLC45A1, SLC45A2, SLC45A3, SLC45A4, SLC5A1, SLC5A10, SLC5A3, SLC5A9, TMEM144, ZDHHC7

GO term: carbohydrate transport
The directed movement of carbohydrate into, out of or within a cell, or between cells, by means of some agent such as a transporter or pore. Carbohydrates are a group of organic compounds based of the general formula Cx(H2O)y.
Identifier: GO:0008643
Parent terms: is a transport
Child terms with annotated genes: oligosaccharide transport (4); carbohydrate transmembrane transport (35)
